urea metabolic process
Homo sapiens, Harmonizome dataset GO Biological Process Annotations 2025

The chemical reactions and pathways involving urea, the water soluble compound O=C-(NH2)2. (Gene Ontology, GO_0019627)

Link: http://amigo.geneontology.org/amigo/term/GO:0019627
Set type: biological process
Association: gene-biological process associations from curated gene annotations
Measurement: association by literature curation

Genes (8):
- PM20D1 (peptidase M20 domain containing 1)
- ASS1 (argininosuccinate synthase 1)
- CYP2C9 (cytochrome P450 family 2 subfamily C member 9)
- SLC25A2 (solute carrier family 25 member 2)
- SLC25A15 (solute carrier family 25 member 15)
- NAGS (N-acetylglutamate synthase)
- OTC (ornithine transcarbamylase)
- LDLR (low density lipoprotein receptor)
